Organism: Mus musculus
Source: miEAA, NPInter precursor

microRNAs (1):
- mmu-mir-214

microRNA set: NONMMUG000477
